microRNA set: substantia nigra development (GO:0021762)
Species: Mus musculus
Database: miEAA, GO Annotations indirect mature

microRNAs (2):
- mmu-miR-16-5p
- mmu-miR-15a-5p
